Transcription factor: ZNF282 (zinc finger protein 282)
Species: Homo sapiens
Database: TransmiR v3, ChIP-seq

Level 1: binding at a predicted promoter (34):
hsa-mir-4732, hsa-mir-6724-3, hsa-mir-4734, hsa-mir-12128, hsa-mir-4746, hsa-mir-5690, hsa-mir-451a, hsa-mir-607, hsa-mir-2467, hsa-mir-5194, hsa-mir-4804, hsa-mir-144, hsa-mir-130b, hsa-mir-10397, hsa-mir-6782, hsa-mir-4793, hsa-mir-3677, hsa-mir-4477a, hsa-mir-301b, hsa-mir-5698, hsa-mir-10401, hsa-mir-6757, hsa-mir-4726, hsa-mir-3193, hsa-mir-4669,
hsa-mir-12136, hsa-mir-6724-1, hsa-mir-4440, hsa-mir-4441, hsa-mir-26b, hsa-mir-6835, hsa-mir-3648-1, hsa-mir-1233-2, hsa-mir-940

Level 2: binding at a promoter supported by high-throughput data (27):
- hsa-mir-106b
- hsa-mir-93
- hsa-mir-4642
- hsa-mir-6734
- hsa-mir-3128
- hsa-mir-6772
- hsa-mir-7111
- hsa-mir-548d-1
- hsa-mir-25
- hsa-mir-6735
- hsa-mir-4655
- hsa-mir-4748
- hsa-mir-638
- hsa-mir-98
- hsa-mir-937
- hsa-mir-1273d
- hsa-mir-6797
- hsa-mir-486-1
- hsa-mir-4489
- hsa-mir-6793
- hsa-mir-6719
- hsa-mir-6783
- hsa-mir-4523
- hsa-mir-6807
- hsa-mir-3941
- hsa-let-7f-2
- hsa-mir-4680
